# PMC4496176-oncotarget-06-8687-s003.xls-breast Down-Regulated-03050 Proteasome 19

Organism: Homo sapiens
Source: Enrichr library Rummagene signatures
Set type: gene sets mined from supplementary tables of open-access papers
Resource: https://rummagene.com/

Labelled down (12):
ELK1 ETV4 GC IRF1 IRF2 IRF7 MECOM NKX2-1 PBX1 RFX1 TBX5 YY1

Study: PMC4496176
